Regulon: AT2G20110 binding targets (part 3 of 3)
Species: Arabidopsis thaliana
Database: Plant Cistrome DAP-seq (O'Malley et al. 2016)
Family: CPP
Product: Tesmin/TSO1-like CXC domain-containing protein
GEO sample: GSM1925272
Assay: DAP-seq on PCR-amplified, unmethylated leaf genomic DNA
Peaks: 23996
Target rule: peak summit from 1,000 bp upstream to 200 bp downstream of the gene start

Genes with a peak near their start, continued:
AT4G01580, DOX1, SBT1.3, RTNLB13, AT4G28450, CSY2, AT1G04780, ABA4, MAKR5, AT5G01210, AT4G36510, AT5G38030, ABCA3, AT3G16895, AT5G49580, AT1G27210, XND1, AT4G29070, AT4G39860, AT1G35610, AT1G04430, AT1G50270, AT3G57170, HA3, MSRB3,
AT5G46660, AT3G24230, AT2G14710, AT4G02880, ALN, KIS, AT3G14530, CRF9, AT5G57567, OCT6, AT5G10210, AT1G57780, NLP7, NSI, AT4G35140, GATL6, AT2G25520, OASA1, GLR2.5, AT2G14110, AT1G67660, AT3G45210, AT4G01090, AT1G62880, AT4G24060,
DPBF2, AT5G44530, APL3, AT4G37180, DWA1, AT2G05400, AT3G09085, AT4G14695, AT3G25970, AT4G18380, AT3G30456, AT4G13885, RAN2, AT3G06340, AT1G66553, MIR160c, AT3G25430, AT1G32420, SON1, NET4A, AT4G04953, AT1G14330, sks16, AT2G34170, AT4G25020,
AT1G78915, AT3G01880, AT3G03070, AT2G17970, AT1G11655, AT1G51840, AT2G18210, EMB2816, AT1G51055, MAA3, PDCB1, ESL1, C/VIF1, CXIP2, AT2G19060, ATB' BETA, AT4G00755, RBP31, AT1G22430, AT3G48860, AT5G40750, AT4G10810, LECRKA4.3, AT4G24590, PTEN1,
TRM33, AT3G50350, AT1G09880, AT5G11660, AT3G09735, AT5G58420, OCT3, AT5G42430, HCF101, CYP86A2, AT3G19274, AT2G17500, WAVH1, STY2, AT3G58130, TLP11, AT3G28520, CPK5, ATA1, AT4G37608, AT1G23700, FMA, AT1G22060, AT2G22241, BLH1,
AT5G02530, AT5G10625, AT3G19340, CYP96A8, AT3G07670, AT3G24760, AT1G28100, AT5G50130, AT5G32450, EXO70A1, AT4G22860, AT2G35075, AT5G16453, HTB9, AT1G13460, AT3G19595, AT2G27390, AT2G24692, RanBPM, AT1G52618, AT2G03700, AT1G06090, AT1G19470, AT1G22860, AT4G17260,
SBPASE, AT3G44830, LACS8, AT1G47655, AT4G39670, AT1G49330, AAP4, PLP6, AT1G50680, AT2G35410, AT1G17780, PUX4, AT5G66530, AT3G45330, AT5G18700, AT5G38197, AT1G24210, AT4G20420, AT4G40040, Hop1, AT1G72580, AT4G18810, AT2G20635, MCM5, AT5G38360,
AT3G28925, AT3G61310, AT1G35340, AT5G27238, AT1G53340, AT1G75640, ROPGEF14, AT4G25660, AT1G51400, AT1G54445, AT1G68580, AT1G31130, SIGE, AT2G01600, AT5G47290, AT5G18040, AT2G32000, HCF244, AT4G04630, AT4G36820, SAUR24, PRF1, EC1.2, AT5G42910, AT2G30720,
AT2G01330, ADS1, AT5G27490, QKY, AT1G33470, DEK1, PHS1, ARI14, CYCA2;3, ZIFL1, AT5G48110, AT3G06600, AT3G04560, CRK36, AT1G47485, AT3G63003, AT3G24506, AT2G19870, AT2G16940, AT4G25070, AT1G15630, AT1G19880, AT3G15518, IAR3, AT1G49110,
ERD6, MSRB6, GPX2, AT3G57250, AT4G35165, GATA29, AT3G05152, UBP1B, AT2G14390, LBD41, AT1G36640, AT3G62310, AT4G21902, AT3G02360, U2B'', PRP40A, CLE18, CYP82C2, AT4G08550, AT5G37560, AT1G36990, IPT9, AT5G66780, ANNAT2, AT5G37980,
FH8, AT4G13505, AT5G35610, AT1G04660, HEMD, AT3G59260, HB28, AT5G51490, AT4G32342, AT5G42830, AT3G26000, AT3G20760, AT1G53970, AT3G48120, AT5G18250, AT2G36540, SCL8, AT4G10160, AT5G62300, G3Pp3, AT5G38090, AT3G21910, AT2G02720, AT3G11590, GLIP3,
AIG1, PERK6, SUR1, AT1G57700, TPS10, RALF1, ECIP1, AT2G17972, AT1G48670, AT3G13160, AT2G02730, AT5G46230, AT1G54440, BR6OX2, AT5G03390, AT3G52740, AT1G06100, AT3G11130, AT5G03775, AT2G28507, SUS5, AT3G02910, EDA9, AT1G04140, AT5G48655,
AT1G42430, AT1G66630, AT3G22910, IREG3, AT4G10780, AT4G04320, SUV2, PUP11, AT3G25011, HCA2, AT1G64370, PUB26, CIPK13, HON4, AT1G75290, AT1G43910, NF-YC6, AT4G11393, SWI3C, AT3G43220, AT1G22550, AT3G52630, AT5G42591, EDA32, RAB1C,
AT4G04730, AT5G59190, AT5G04000, NUDT11, AT5G11960, AT5G53900, JAZ8, AT3G04903, AtIPCS2, AT5G47170, XW6, AT3G15140, AT4G28181, AT5G55855, CLH2, AT5G43210, AT2G05812, AT5G05650, AT4G30060, AT5G64343, RANGAP1, AT2G19410, AT5G49700, AT5G42220, AT4G19112,
AT5G58930, AT2G26120, AT5G02450, AT5G46960, TAF11, MYB112, MYB80, AT1G32250, AT5G29560, JAZ11, AT2G31050, AT5G18750, AT3G01350, AT5G08660, AT4G17210, AT3G01250, ABCG35, AT2G19850, AT1G55280, AT1G17630, PAB6, AT5G14480, AT1G67690, FAF4, UXS3,
AT1G04570, AT3G59450, AT3G19630, AT4G11770, AT5G42370, AT1G35830, AT5G34780, AT1G45403, AT3G50580, AT1G56300, IDD2, CYC3B, BUB3.2, AT1G20795, SPHK2, AT4G19950, PELPK2, AT1G64610, LPP2, CLE6, SAUR21, AT1G28870, AT5G40600, FUC95A, TRM7,
AT3G30222, AT2G36720, AT5G44582, PUB14, AT2G15830, MIR867, BGLU40, BGLU6, NEK3, Erv1, AT1G10690, TOC159, GH9B9, AT3G26890, UMAMIT27, AT5G12220, LACS3, AT1G64680, CYT1, TXND9, AT5G41830, PLC4, ALE1, CSLC5, RLP23,
AT1G77405, AT1G56660, AT2G33320, AT2G14880, WRNEXO, FAMT, AT5G66005, AT5G60250, AT3G02590, AT2G11010, BIM1, MC6, LAC8, PAT1, CYP71A13, FOLB1, AT1G64020, PAP3, AT5G27770, RBP45B, AT3G17780, EIR1, AT2G02780, AT4G08875, ACA5,
AT5G35870, AAS, WRKY41, AT1G51580, TRM10, AT1G28930, LHB1B1, emb1997, AT5G59940, PLP5, IRT1, TAT7, emb1211, SUVH2, MES16, RVE2, AT1G23205, AT4G01516, IWS2, AT1G27420, AT5G63260, ORP2A, AT3G21570, AT2G19080, AT3G11591,
AT5G62420, AT4G01020, PHT3;2, ARLA1A, HSP1, AT5G12000, AT5G41071, AT3G11850, CYCP4;1, AT3G27968, AT1G05870, AT5G14970, OEP80, AT2G43795, AT5G38600, AT4G14980, DPMS3, NAC090, AT5G43000, AT5G01732, ANX2, AT2G33350, AT1G78260, TOC64-V, SQE2,
RR2, AT3G51360, AT1G73460, AT1G11608, AT5G11820, AT2G04870, AT5G33806, AT2G20100, AT2G22590, VPS35A, BTS, RLP6, AT1G30050, AT5G64110, AT5G55440, AT5G19070, PMEAMT, AT2G42550, GH9C2, TIM9, CRCK2, PBE1, TET13, PMSR2, NHD2,
PERK15, PSAH-1, AT1G15120, AT5G03120, SRO1, FRA1, NTF2B, AT2G25970, DDB1B, EXPA18, AT1G09280, AT4G27660, AT1G53163, CDS2, GLP10, AT2G21520, AT5G38710, ECT6, AT5G35540, AT3G02610, SHH1, CNGC1, AT3G52360, AT5G56050, PIP5K9,
AT5G16930, AT5G45470, PHB2, AT3G27880, AT3G15180, AT1G12470, AT3G60210, AT3G01810, THY-1, AT2G26620, AT3G27329, AT4G25290, AT3G12640, RAP2.10, AT1G73480, TPX1, AT4G03565, HPT1, FEZ, AT4G37850, AT5G17720, LBD26, AT3G24640, AT2G31480, AT5G08510,
AT2G15020, SK13, AT1G61930, RGP4, SAMC2, WIT2, AT4G04925, AT5G25290, AT1G11860, AT3G50540, AT5G19875, AT3G44240, AT5G62510, AT5G50860, AT1G78480, CPSF100, CIPK8, AT3G49820, HTA11, AT1G51890, LCR50, MLP-300B, NEK2, AT2G43018, ARL,
MOT1, GGP1, ABCD1, AT3G44160, AT4G27130, BRS1, AT1G29620, AT5G64430, AT5G35300, AT3G17540, AT3G05830, ATAUX2-11, TRZ4, AT5G28040, AT4G15460, CYCT1;3, AT2G38800, AT1G22767, AT3G27950, ftsh9, RABA1c, AT5G65609, ALA1, AT1G25480, HMG2,
AT1G31690, SNRK2.7, HSBP, AT5G42660, AT5G55410, AT3G62730, AT4G31420, AT4G26485, AT1G44674, AT2G22750, AT4G18500, AT5G46020, AT3G04854, AT3G62570, AT2G32880, AT3G26747, ORC1A, AT3G27240, FATB, SCY2, AT3G28370, AT1G17940, AT5G37475, AT1G60010, AT5G42760,
AFB2, AT5G42232, POLGAMMA1, RHB1A, AT2G37540, AT4G02690, MINE1, AT1G27850, AT2G43890, CPK32, AT1G69587, AT3G19680, WNK8, AT5G24206, ZIFL2, AT1G48660, AT3G20900, AT4G31530, AT2G22790, AT3G27331, AUF1, AT3G10180, AT1G50720, AT2G37000, AT1G26890,
POR C, MAD2, YLS9, AIR1, AT1G35430, AT5G55505, AT2G39980, AT1G51745, AT1G20730, CYP706A7, AT1G72850, AT5G42440, TRX2, AT1G78476, AT1G59725, PAB1, TI1, AT4G21445, AT1G47730, PSD2, AT3G26920, AT1G28730, MYB83, AT3G44428, PUM1,
AT4G22770, AT2G39360, AT4G14820, AT5G09300, AT1G56680, CMPG2, AT1G73820, AT5G39365, EMB3111, PPa4, VOZ1, DiT2.2, AT2G15560, CHI, AT5G53905, PIP2A, AT4G39820, AT2G24360, AT5G35890, AT5G23850, AT2G38630, AT4G04200, AT3G28660, AT4G22090, AT3G22470,
AT1G11740, AT1G61100, GPCR, TTN7, AT1G65541, AT3G13130, AT4G11690, AT4G17245, AT3G30345, AT3G53730, AT4G12070, AT5G26717, AT4G18720, AT5G37860, AT5G13825, PAL3, AT4G16165, P58IPK, FBL17, RR19, LBD27, SCRL6, AT1G32740, AT5G44565, AT1G50325,
AT1G66045, AT5G19870, AT4G08555, LTI30, AT2G05120, AT3G60990, HSFA1D, AT2G35290, PA2, MMD1, TPPH, DL3, CAM4, MS1, AT2G24285, CLE12, AT3G23970, GUS3, UMAMIT31, ATGA2OX3, AT1G30280, MIR414, AT1G16515, AT1G76600, AT2G26090,
TIR1, RLP9, AT5G09800, AT4G13245, AT2G13690, WRKY39, AT1G03620, MIR864, PAP12, AAE3, AT1G33500, AT5G58210, AT5G65850, AT1G04555, AT2G14095, PLP1, PRORP3, CYP71B25, DML2, AT5G58090, UMAMIT2, MEE27, HWS, AT5G13370, AT4G29520,
AT4G29550, ERD10, AT5G42620, AT2G32040, UND, AT5G53020, AT2G03667, GALS2, AT2G06020, AT1G65200, AT5G43680, AT1G33840, AT3G50590, AT2G36770, LHB1B2, BAP1, WIP3, EMB2765, AIG2L, AT4G09560, AT2G41130, RD22, ZFP4, AT3G17750, FLP1,
GA3, AT4G22050, AT2G25697, FTM1, AT2G22600, LBD32, AT5G20550, AT1G11112, AT1G52347, TSB1, TPR4, ORG4, AT1G35710, AT3G59070, AT2G22530, KLCR2, AT3G24460, AT3G26820, AT1G55207, AT3G53170, AT4G32375, AT2G19385, ZF14, AT5G16860, MIR399f,
AT5G04250, AT1G49960, PDE331, AT3G18870, AT2G25640, AT1G72700, AT3G60470, AT3G32904, AT5G55560, AT1G06980, AT1G49520, AT5G46610, AT4G29560, AT3G25597, ATN1, SCO2, AT5G04267, PHB6, AT5G13770, RLK1, SARK, AT3G46540, AT1G65240, AT1G54860, bZIP43,
AT4G18950, AT1G70500, AT5G01365, AT1G11880, AT5G48510, AT1G53690, AT5G51960, MAPKKK19, LBA1, AT5G61350, AT5G06380, FLS1, ATH9, SSN2, SHA1, AT4G25330, AT2G11522, CSN6B, AT3G19230, AT2G25760, OFP3, AT4G32970, AT3G51690, APG12B, AT5G16340,
AT5G40540, AGD4, TGA7, UMAMIT13, AT4G26210, AT2G16225, mtACP2, GAUT13, AT5G39980, AT4G10470, RABA5b, AT5G61605, AT4G14050, AT3G29152, AT2G05250, CIPK9, AT1G23724, AT5G23710, VIP1, AT1G66475, LCR47, KAT5, ERDL6, ABCG14, AT2G01667,
AT4G10110, AT1G51270, AT4G12500, HDT4, AT4G10890, FRA8, ACR12, AT1G49030, AT5G62570, AT5G52390, AT1G53070, AT5G66010, SK6, CYP707A3, AT1G32030, AT3G25660, MIR407, AT1G03740, AT1G63522, AT2G13720, MYB45, AT1G58007, FRO2, AT3G05937, HON5,
PLA-I{gamma}1, VFB3, AT3G10912, AT4G08455, AT3G57320, AGD1, AT5G11360, AGL8, AT5G66800, DD18, AT1G52320, AT3G07760, LRR XI-23, VAMP726, AT2G30810, EMB2761, AAH, QUA3, AT5G02420, AT1G79160, AT2G07180, AT1G76880, AT2G03350, AT4G18465, AT1G66500,
AT5G03330, AT2G32415, AT1G21500, KCO6, RR5, AT4G03566, AT5G51630, AT2G12190, AT5G02940, AT3G28680, SUC5, AT5G59000, CPK6, DMC1, AT5G10400, AT1G77992, AT2G26695, HTA13, AT4G20790, PRP2, AT2G25910, AT4G17790, AT2G15630, AT5G61090, AT3G16080,
AT3G22080, AT5G15190, AT5G64250, DOF6, BBD1, AT5G02370, AT4G13860, AT2G02590, SFP1, AT2G01913, AT1G64380, scpl1, AT1G47389, AT1G09520, KAN, SAP5, AT3G27210, AT1G33612, AT1G74055, NPC2, PROPEP2, AT4G03827, AT5G13360, LCR58, AT2G03505,
AT4G19610, AT5G54710, RGP1, AT2G30460, GA20OX5, AT1G33440, AT5G38565, NIP4;2, KCS5, AT3G55485, AT1G12830, ORP1D, AT2G33360, AT5G44286, Cand7, AT5G26850, AT3G25480, AT3G06200, ARASP, AT5G48515, ICME-LIKE2, AT2G28580, AT5G55507, ACA10, ACR11,
AT5G63220, NHL2, AT2G24330, AT2G17410, LPD1, AT4G22290, CYP71B5, TRE1, NET3C, AT2G30680, RWA1, COBL7, AT5G17630, AT5G15790, MIR857, TOR1, AT5G41992, AT3G45450, ATOEP16-4, CSLD2, AT1G44094, AT5G60240, NAPRT2, ALKBH2, AT1G47640,
AT5G15670, SDN2, AT5G23250, AT2G37880, PHYA, AT1G06590, SEC, AT3G10910, VIM4, AT5G43040, AT4G39380, GSTU6, TRZ3, AT4G33840, AT5G24230, AT3G58670, AT4G02530, PAP10, AT1G68330, PYD2, AT1G52825, AT5G54200, ATM, AT3G27410, AT2G30220,
AGL103, AT4G24200, TIM23-2, AT1G02320, RSH2, CCS52A2, NAC050, AT4G38552, AT3G04190, AT5G11090, AT5G01460, PLR1, AT2G35310, PIN5, ATCSA-1, AT1G26220, AT3G55490, AT3G50320, AT1G52370, AT3G17340, AT1G65370, PKR2, MYB6, AT5G24580, AT5G35970,
ERD2B, AT5G14140, SPP, AT4G04077, AT2G03640, SPO11-2, AT3G05545, COL5, RING1A, RGL1, AT4G15080, AT2G42290, HDG9, COR47, IBR10, AT5G36260, QQS, AT5G44720, AT2G18600, AT4G38700, AT1G28700, AT1G56610, EMB3135, AT5G38270, AT4G19110,
AT2G02520, AT1G68360, CYP94D2, AT1G50000, MEE16, AT3G30820, ACS, AT1G43310, AT5G36980, AT5G59790, AT2G04360, BOP1, AT4G12000, AT3G60700, ARG1, AT2G36860, AT1G54920, AT5G25020, AT5G60370, BXL2, AT3G22060, GBF6, AT5G61720, AT1G55152, AT2G07362,
AT1G15200, AT3G02500, AT1G02550, FBW2, AT2G24960, MTHFR2, IAA8, AT1G55980, AT4G30940, MAC3B, AT3G58440, AT3G54070, AT1G51870, EMB2768, CLPC1, TBL14, B160, AT4G02110, ATGA2OX1, mMDH1, SAG21, AT5G47330, AT2G04020, AT3G60980, AT5G46600,
LSM8, MPC, AT4G22250, AT3G29185, AT5G62627, AT3G09850, AT1G12330, GLYR1, AT3G61826, AT1G61670, INV-E, LURP1, AT3G41761, AT5G41401, AT3G06895, AT2G20597, AT5G51580, AT3G28880, AT1G02370, AT3G20610, AT1G77280, AT5G26250, AT1G60000, AT4G35870, AT2G38780,
HOG1, AT3G14595, AT1G49100, PUB12, AT5G46990, WRKY32, AT2G27130, AT4G12617, AT3G17770, AT3G61500, AT2G05910, AT3G05300, SPPL2, ASL1, AT5G55400, TPPJ, AT1G53645, SAG12, AT3G06640, IGMT2, AT5G50915, AT2G23270, AT3G22961, AT1G67650, AT3G03580,
RLP42, AT4G09520, TUB9, RPT2a, AT2G34610, RABA4C, EXL4, AT2G38152, AT1G26921, TLP6, AT4G37700, AT2G30090, AT4G16720, UGT73C1, ACS12, AT1G24480, NET1C, SERPIN1, AT3G15550, AT1G26710, RH36, ASY2, AT1G58055, CPD, AT5G47940,
AT1G61180, AT1G65210, DL1D, SRS8, AT2G17880, PUCHI, APR2, AT1G34500, AT3G46360, MBP2, AT1G13635, AT2G31220, AT3G13670, AT2G19220, TUA4, PRA1.H, AT4G22400, AT1G45100, PP2-A10, AT3G49030, AT1G53010, STP4, AT3G07510, POB1, AT5G35580,
AT1G63600, AT2G04305, APG8A, AT4G03600, AT2G32500, AT1G77260, AT3G42140, CPI1, AT3G10970, AT3G09505, AT4G33420, AT3G51100, ACO2, RAD51B, ABIL4, AT2G36560, AT3G47680, EER5, AT1G34640, AT3G24610, AT2G28690, AT1G32260, AT2G23960, AT3G50570, AT2G34020,
RAB8C, AT1G26761, AT3G24517, AT4G28080, AT5G53670, AT1G65907, CPK2, MYB58, APK1A, FAB1B, AT1G60730, PGM3, AT3G05975, AT3G30380, UBC22, AT3G47140, AT1G55615, GSTL2, CPR1, AT4G27875, AT1G61620, AT1G67340, BR6OX1, RUL1, TAP38,
AT4G20200, CLPP4, AT1G52870, AT5G20890, AT3G25727, AT5G26160, SK1, AT1G76810, RBL1, AT1G32710, ANT1, EMP1, CYP76C6, AT4G20300, AT1G66900, AT5G33390, AT1G04295, AT2G36240, LCR6, AT5G51300, AT3G44590, AT2G03110, AT5G10410, CAT8, ROC1,
AT1G76980, AT4G00890, RSW10, MKK8, IAA19, HMGS, AT3G07660, EXPB1, AT3G06220, AT4G23520, AT5G27220, PAT2, AT1G69550, AT1G68600, EDA1, AT2G03550, AT5G06980, AT3G02710, AT1G15670, WRKY28, AT3G57700, NAC047, TIP2;2, AT5G37890, ATMPK13,
CNGC15, AT3G62810, TBL32, AT5G42905, ERF110, RLP16, HAI3, AT5G53050, AT3G15770, AT4G09775, AT4G04940, AT1G54550, SNRK2.9, AT4G14780, LCR38, ORTHL, TPS4, AT5G35735, D6PK, CYCD5;1, AT5G42720, AT2G29000, AT1G27930, ERF3, RPAC43,
PERK9, AT2G40780, AT3G62180, MIR395c, AT5G62340, AT5G02360, PME31, AT1G17300, GRF11, AT5G41890, AT5G24510, AT3G17626, AT5G58530, AT4G10280, AT1G56418, AT1G42470, AT4G25770, AT1G63295, WRKY46, CEL3, SEC3A, AT3G18330, NP2, AT1G68185, AT3G19020,
LCV2, AT5G46950, B73, NF-YC7, AT2G14878, AT1G70900, LSU1, AT5G38195, SINAT2, AT5G35200, AT3G46350, AT2G47280, AT4G20880, AUG6, RKD3, PUP12, AT2G35390, ABCF5, AT2G22460, NIP5;1, AT4G37290, PBB1, RBP-DR1, GH9C3, LSP1,
AT5G05360, AT5G17910, AT3G46410, AT1G72852, AT2G35585, AT5G19880, AT3G45810, RCAR1, AT4G10845, AT5G26620, AT4G23870, AT1G29530, ARF9, AT4G31875, AT1G60830, AT5G15270, SPL9, AT2G05530, UBP18, G4, NAC019, VFB1, AT3G25545, CYP710A2, AT3G48460,
AT3G29260, EMB2217, AT4G11876, NANA, AT2G31620, CYCD3;2, AT2G14255, EMB3010, AT4G06744, MAP18, Haspin, AT5G17730, AT4G10450, AT3G52550, AT2G27330, CYP77B1, AT2G18196, ROD1, AT1G16850, AT3G30220, AT3G49900, AT2G07440, AT2G07042, AT4G10190, UK/UPRT1,
AT5G50350, AT2G39100, AT5G14500, AT5G49140, AT3G57450, EIF4G, GDH1, AT2G36026, MOS2, AT2G43760, AT1G66790, AT3G50160, ABCA7, AT1G03457, AT4G15630, AT5G04010, MYB51, AT5G35370, HB-2, AT5G47070, AT5G24130, GH9B10, AT2G43445, AT5G60930, AT3G27325,
ATPD, AT5G37000, PLA2A, AT1G16500, AT5G19110, AT5G23750, AT2G28540, ZDS, CYP86A4, AT1G13940, AT2G31345, AT4G35295, AT5G27530, AT2G32430, MIPS2, ArRABA1h, AT5G35605, AT5G56520, AT5G65207, FBH3, AT1G04790, AT5G42470, LBD21, AT5G44840, AT5G58660,
AT1G19600, AT4G10140, ARD4, NIP6;1, AT5G17233, AT3G22560, AT1G20720, AT3G07540, emb1273, AT1G02610, PSY, AT5G45210, Hsp81.4, TUB2, EXPA15, AT3G02400, SUVH4, AT1G51320, TMK1, AT5G62950, FLA7, AT1G69190, AT5G23665, CIPK26, AT5G22870,
MBF1B, BT1, ABCB13, AT2G45500, AT1G76020, AT2G24040, PIF7, AT2G17300, AT3G25600, RAC6, AT3G48900, AT1G26970, ABI4, AT3G03970, AT5G05350, AT1G51330, AT1G13610, AT1G60400, AT5G48050, AT3G49880, NHL12, ASG1, AT2G02148, AT2G16050, SEU,
AT3G57070, AT2G18830, AT1G02660, AT1G05562, AT4G20930, AT3G04732, AT5G62730, AT5G54420, AT3G57200, CBF2, NDP1, DUO3, NAC053, IDN2, AT5G33280, AT1G32690, AT1G07210, AT5G48700, AGD5, FDM3, AT4G09150, AT3G24180, ATSTE24, HAF01, AT4G13220,
AT3G17160, AT4G32285, RAD23D, BRG1, AT1G22420, MC5, NFS1, AT4G24030, UBP15, AT5G10580, UNE12, IQD7, ABF2, SAG20, AT1G75230, AT5G42640, AT1G44990, AT4G37210, AT3G46480, AT1G76110, AT3G62499, AT1G33090, SPH1, UVI4, AT1G64870,
AT5G60680, AT1G30920, ACS6, AT1G06640, AT3G09630, LEJ1, AT5G47900, AT5G60320, AT2G14692, AT1G20405, AT1G54385, AT5G17000, AT2G14846, AT5G45690, NPC3, AT4G37030, AT4G02120, AGL53, AT5G26290, AT1G18470, AT2G41200, GRP2, AT4G34180, AT1G79170, AT3G55795,
AT4G34960, AT1G50070, AT2G20010, AT4G32460, HSF4, AT2G30670, AT2G25050, AT3G48209, AT5G24593, AT1G69030, AT1G20065, AT3G48210, MYC3, OPT7, AT1G70880, AT3G21480, AT5G30495, ATM2, MYB84, AT4G10520, CRK25, AT1G69900, BGAL7, AGL62, PERK4,
AT1G61667, AT4G12670, AT5G19060, MTN1, TRM19, SAP18, AT5G42420, AT3G10250, DSEL, AT4G09770, AT4G15700, MRU1, CPK25, AT1G03106, AT5G35110, AT2G20463, AT5G57610, AT5G57270, RAD4, AT1G75420, AT1G71870, AOS, OXP1, HAC2, AT1G75060,
CRS1, AGL85, AT1G46984, AT4G14310, AT1G02890, AT5G04347, MIS12, ERF104, AT4G37690, AT3G52620, VAMP721, CP1, RNS3, AT5G42770, AT3G16530, ERD14, AT3G47250, AT5G38910, AT4G08380, AT5G22520, SPPL1, CDKB1;1, AT4G06536, AT1G13605, AT3G12050,
AT1G10730, AT2G02700, AT3G15111, CDKB2;2, AT2G43340, KEA4, ATCTH, GRF3, LACS6, AT4G00610, AT3G54190, AT3G55240, CYP704A2, AT3G25610, AT3G61320, AT3G62840, GME, AT1G58602, AT5G52160, AT1G53200, AT4G17480, AT5G48560, RBL, AT5G27140, AT5G62460,
LCR8, AT3G58320, AT5G52500, AT2G41710, LBD35, AT1G47410, CYP71B16, AT1G31540, CRK24, AT3G13240, MLP165, AT5G08630, EMB3101, WPP3, AT1G60760, CYP81D4, IMPA-8, SWEET4, AT1G13490, AT5G61610, GSTF11, AT5G35290, MEK1, AGL16, AT1G24577,
LOG3, AT5G16090, AT3G28850, AT1G13680, AT5G06700, AT5G40155, GLX2-5, AT5G06040, AT4G28770, SYP61, AT1G31920, AT4G15830, AT3G53490, SOM, AT1G64100, CYP71B12, AT1G06930, AT5G53144, AT5G42235, AT2G27680, MIR169j, AT1G78200, SUS1, AT4G05090, ABCI21,
PUB39, AT2G42970, AT3G18815, AT1G48070, AT2G01560, AT5G28823, AT1G56670, AT2G30615, AT5G35910, AT5G49540, AT2G43480, AT3G62630, AT5G02140, MK, AT4G34695, ATK5, AT4G02310, AT1G26799, PRMT4A, AT3G29000, AT4G08876, AT2G18850, AT5G24060, AT5G23027, SAL2,
AT5G05830, AT1G76230, AT2G33793, AT3G43660, AT5G17073, AT4G37170, AT1G32975, MYB59, AT3G54200, RNS2, ARPC1A, AFB3, AT5G64270, UBC36, APE2, MBD13, AT1G72510, AT2G05914, GA20OX3, AT4G23090, cycp3;1, AT1G68470, TOE2, CNX5, AT3G44050,
CAD6, SIP1;2, AT2G18070, AT5G38212, CRK19, AT2G34350, AT5G20460, WRKY70, AT1G59722, AT5G60150, AT5G36280, emb1967, AT1G77930, AT3G07310, MIR406, AT1G54790, FUT6, AT5G66370, AT4G08690, ECT1, AT1G58420, TS1, AT5G37840, CLE11, AT4G35200,
AT4G04775, MMH-1, AT3G53370, AT1G14890, AT1G30780, CYP705A1, P1R3, AT2G14247, AT5G44170, AT3G19895, VPS2.1, AT3G42830, AT3G11320, AT4G24820, AT1G07680, ARAC5, GH9C1, ZFWD1, AT3G28715, OFP7, AT5G43180, MCM9, AT5G22780, AT1G68250, AT4G05265,
AT4G00940, ABCG8, FUR1, AT1G21730, AT4G31410, WRKY29, AT3G23160, LCR48, AT1G48095, KINESIN-13A, AT5G05300, AT5G67350, bZIP52, AT5G62900, AT5G22315, FBH1, AT1G04910, PRN, AT1G33110, UBC11, AT5G42567, IAA33, AT5G42850, AT2G42660, AT4G22753,
MIR866, UMAMIT28, AT3G13227, AT1G22160, AT3G61118, AT4G00960, ROC4, AT3G48185, AT3G44700, AT3G47920, AT3G46901, AT5G45960, DME, AT4G21820, AT3G20380, AT1G02670, AT4G15056, SGP1, CYP89A5, AT1G54880, ALDH2C4, AT1G10780, AT3G56390, ECH2, PP2A,
SGP2, AT3G25960, AT5G18780, AT1G56270, CCH, AT3G14560, 5PTASE11, AT4G18570, AT3G12620, AT3G59350, GLP4, AT5G37740, AT1G49580, RSZ22a, MIR169m, AT2G35260, WRKY3, AT2G38970, AT5G07820, AT4G13070, AT5G17262, NYC1, AT5G18661, PRF4, AT4G37230,
AT1G49850, WRKY8, AT4G30100, AT2G31140, AT5G20000, CID7, AT5G23212, AT4G16024, AXR4, PYR1, AT1G51830, RH39, ARAC1, WRKY7, NF-YC8, CBF4, TAF4, GEX2, AT2G04170, AT4G25692, AT5G40700, AT5G03640, AT1G12855, AT2G16245, PIP1;4,
TOM1, FBS3, AT4G09530, Tic20-IV, EB1a, AT2G16005, AT3G13228, RABA1i, ALL1, MUM2, HIK, AT5G41720, GTR2, AT3G26910, AT1G60505, AT1G33810, EIN2, AT2G46170, AT3G56470, BRIZ1, AT3G28550, AT4G23860, AT3G06840, AT5G41980, AT3G24255,
NAC6, AT5G56240, AT2G23060, CML43, AT5G17040, AT1G67420, AT1G30750, AT2G26030, HAK5, AT5G26110, AT5G10980, AGT3, AT3G47580, AT4G11400, AT3G19530, EMB3114, AT3G14480, AT5G44065, PnsL4, AT3G27090, AT4G07380, AT1G04540, SHP2, APK2A, AT2G10020,
NAS4, SWEET14, AT3G14250, AT1G23340, AT4G05340, EBS, AT3G57120, GH9B14, RAN4, AT2G38890, ATR2, AT5G39330, AT2G23020, AT3G60238, TSC10B, DAD2, bHLH121, ABCA2, AT5G38340, AT1G47780, AT3G43520, AT4G36988, AT5G41110, AT2G35580, MEA,
AT1G61795, AT1G55000, XTH21, AGT, AT4G18320, PGSIP1, DRP3A, AT1G62020, AT4G02555, ATPXG2, GLR1.3, AT5G06210, AT1G33780, AT5G62550, AT2G04500, AT1G30240, AT5G66940, AAE16, TUBG1, AT2G01690, AT5G49370, AT1G28710, BPEp, CYP77A9, MIR172c,
AT4G38650, AT1G52615, LPAT2, AT5G15610, AT1G06170, SIM, AT1G55700, AT2G28370, LCR7, AT5G16990, CID12, AT5G54100, AT5G24570, pEARLI4, NIT1, AT1G65845, Pnsl5, AT3G29075, PAP21, AT2G23672, AT3G61930, LEC1, AT1G22067, IMS2, AT1G53345,
AT1G34470, AT1G67148, SPA4, HEN1, Phox1, AT5G28690, AT3G44940, WRKY74, AT5G62620, EXL2, AT5G64190, AT5G65440, FBA6, AT2G10608, AT3G09405, AT1G09360, AT2G43590, BSU1, AT3G47590, APX6, AT1G33750, GSTF5, AT5G18920, EML4, AT3G24093,
CYP96A5, AT4G22900, AT1G69400, MYB29, AT5G17795, AT1G14960, AT3G24260, AT4G09930, AT5G45280, RPSAb, AT1G76820, GRF2, AT4G08485, AT1G77780, AT3G29636, AT2G21390, AT1G48490, CIP8, AT1G02650, scpl21, AT5G27950, ATX2, A/N-InvF, GolS1, AT3G59430,
SDR4, BIR1, AT3G27490, AT2G05220, AT3G03730, ACT9, AT5G67050, AT5G66658, AT5G49690, AT2G32020, AT1G06923, AT3G16660, BMY2, AT1G03220, CLASP, AT1G23130, 4CL3, AT4G16141, AT3G42800, COPT2, HMA4, AT3G05950, AT3G21945, AT5G58160, AT3G13594,
LSD1, AT2G28570, AT5G19240, AT2G44130, GGT4, MIR773a, AT3G04900, LCR60, VPS28-1, XIP1, AT1G55230, SESA1, AT3G10120, AT2G39410, AT1G18820, CEF, YAO, FKGP, GSL03, AT4G20190, GLU1, RLM3, ERF1-1, YSL8, AT1G64920,
AT4G23670, PP2A-4, AT5G08320, AT5G42504, AT1G72250, AT3G43880, AT2G43780, AT5G25260, AT4G16146, AT3G58035, CB5-C, AT2G20110, PTAC5, IRX12, AT2G29065, AT2G25185, AT1G59690, AT4G13450, AT5G22860, AT1G59675, AT3G49200, AT5G42460, AT5G42050, AT5G38314, AT5G13590,
SOT17, AT2G18240, AT5G60548, AT2G16955, AT3G50620, AT3G53680, AT3G15380, SAR1, AT1G06925, AT1G73350, AT1G57670, AT4G13230, AT5G20440, AT3G24200, AT2G10931, AT1G31040, YUC10, ROPGEF8, AT4G24973, AT1G04501, AT1G62290, AT3G53930, AT4G36420, AT2G44210, G6PD1,
AT2G25130, AT1G68280, AT3G01240, AT1G77310, AT5G47180, AT3G01230, AT1G80960, AT4G36120, HDG11, AT5G04520, AT3G02250, KCS13, AT3G29635, AT2G43270, NEK5, AT1G71360, AT3G15605, AT2G17650, AT4G10613, AT3G59340, CYP705A32, AT1G49560, AT1G77680, GRF9, ALB1,
AT3G55520, AT5G53780, AT4G02030, CRL, AT1G28800, CPK22, AT5G10560, AT5G38905, APM1, AT2G37990, AT2G21930, AT4G12005, ILL5, PIL5, PPOX, AT5G14580, AT1G78230, PATL2, AT2G16835, ICL, hemb2, AT1G23890, ABCG38, AT3G46630, MIR167c,
AT1G15060, BAM2, AT3G25410, OTS2, SYP111, CYP707A1, RLP41, AT3G19100, INT2, SUMO5, AT2G31862, ANL2, MBD3, AT3G55573, AT5G38540, AT3G10510, AT5G51190, AT4G10220, CRK31, AT5G35375, SBP2, AGD11, AT5G54300, AT1G54575, AT4G29310,
AT3G28720, AT3G24250, AT2G26882, ERF8, AT3G62710, AT5G46871, AT5G22990, LSM6B, bZIP19, AT1G76250, NTMC2T6.2, EXPA11, LAZ5, AT3G29630, AT2G27420, MYB50, AGL28, AT1G31730, CIPK22, AT3G55420, AT1G28135, AT4G22280, AT2G42780, ALP, AT5G67245,
RLP46, AT3G07840, CYP77A4, AT2G21110, AT5G28660, PARVUS, bHLH115, CID6, RID2, RLK902, AT2G20320, MDAR1, AT3G18500, AT1G79720, AT5G22150, AT5G04830, AT5G26890, AT4G11100, HAM1, MIR826a, AT4G23720, DSI-1VOC, AT5G26673, AT1G10590, AT3G15810,
AT1G21925, OFP8, AT1G76580, AT5G65340, AT2G31490, AAE12, AT4G05060, AT4G01920, AT5G06800, AT3G17712, AT5G19700, SBT5.4, AT5G10660, AT1G80450, AT1G28860, IBR5, NF-YC4, AT4G24950, GATL7, AT2G27385, AT1G34220, AT1G28240, CRF8, AT5G10730, AT2G18876,
sks5, AT1G14730, AT3G56750, AT5G53360, AT5G45510, CYP71, AGL42, AT2G01240, SUVR5, LCR56, AT1G37162, NRPD1A, AT3G19390, AT4G29103, AT2G16340, VTC2, AT3G16820, AT1G23440, SMP2, AT1G23037, AT1G27540, AT5G59210, AT4G19925, AT2G37610, AT5G58920,
AT1G50050, AT4G39838, AT3G22436, AT3G02242, AT4G31520, AT5G50780, AT3G26750, AT3G62000, AT5G26805, AT1G70030, BOA, MIR393a, AT5G13140, AT4G27880, EXT-like, AT1G34270, SRO5, AT1G58110, AT5G24830, AT5G44290, AT5G46160, PID2, AT5G16500, AT1G44835, AT5G61180,
AT2G41342, AT2G44230, AT5G66440, AT4G35370, NADK1, AMY2, AT3G29040, AT1G65990, KUP6, CSLG3, SERK5, AT3G23330, TLP18.3, AT3G13433, GSA1, AT5G15570, RALFL14, AT3G49000, AT3G46600, AT2G03933, CM1, DDI1, NBR1, NF-YB2, TSA1,
LCR46, PFK4, AT4G12410, BZIP17, AT3G49350, AT1G52630, DRB2, AT3G01316, AT4G12450, AT1G66420, NAD-ME1, AT1G23000, CEP1, TAG1, ML1, PLL4, IMPA-4, AT5G44600, ENOC, AT4G30097, AT5G25330, AT1G63810, AT2G35250, AT5G44705, G18F,
AT1G02630, EXPA1, AT1G18773, AT3G48820, BIP2, AT2G03430, TPR3, MYB96, AT3G20150, AT5G55750, AT5G44360, AT3G56080, AT2G26680, AT2G21990, AT2G47890, AT2G40520, AT5G39670, FHY3, VSR7, AT5G25270, RPL12-B, AT2G40720, NAC071, CVP2, AT1G01710,
AT4G09170, AT2G38820, AT5G14602, AT3G60810, GRP14, AT1G28260, AT1G31520, BLH6, AT1G06440, AT2G20595, AT5G02920, MDAR6, AT2G16220, AT1G16870, AT4G04750, AT1G68390, AT5G60170, NF-YA5, AT2G40390, ATPMEPCRB, AT2G28240, AT1G73620, AT4G13370, EXL3, AT5G45290,
PDF2, AT5G53910, PEN2, AT2G19572, MEE62, AT1G56690, PORA, ULT2, FBD1, AT3G09540, AT5G59230, AT3G16020, AT3G22057, AT1G31875, AT5G63740, AT5G41130, AT1G63206, AT5G54365, AT3G51650, ESB1, AT1G51080, XYP2, VPS28-2, CASP5, AT3G59020,
DFR, AT4G10390, AT5G42765, AT1G66360, AT3G48205, AT4G39270, AT4G07740, AT3G16900, AT5G49130, LCD1, AT4G30993, CYP86A1, ARK3, AT5G50880, AT1G22460, AT1G64065, AT5G60805, AT2G23090, AT1G72645, BUBR1, AT5G64552, CYP91A2, CDF2, AT5G41400, AT3G05170,
AT5G23110, AT5G57080, AT1G53210, AT1G54640, AT1G07070, AT4G12830, SIB1, PUB25, ARF1, AT5G19315, AT4G16670, AT3G53980, ZFP8, ddf2, AT1G51570, RABA4D, LCR51, AT5G27340, AT5G04270, AT3G13580, AT2G14690, SGF29b, BIO1, RLP5, AT3G13700,
HAP13, AT3G48790, AT1G51230, AT1G01310, AT4G19530, AT4G08874, AT3G04470, AT1G48195, AT1G10020, AT4G19480, AT1G31240
